# mmu-miR-501-5p

Organism: Mus musculus
Source: DIANA-TarBase v9

Targets supported by HITS-CLIP (410):
Man2a1, Nckap1, Alas1, Ppib, Uox, Inppl1, Aadat, Cenpe, Ncoa6, Sacs, Dclk1, Sdhd, Adprm, Klf3, Ulk2, Bltp1, Suclg1, Rsbn1, Tent4b, Nipbl, Rbbp4, Nucks1, Ahnak, Elovl5, Slc31a1,
Acaa1a, Iqgap1, Acp6, Srrm2, Myo9a, Adam10, Dtna, Mff, Rbm22, Ipo7, Ckap5, Ctr9, Ubr4, Baz1a, Tgif1, Tnni2, Ash2l, Mcl1, Bach1, Rras, Prpf8, Dnajc24, Mef2d, Myo18a, Rrbp1,
Fbrs, Zfp512, Nol8, Sox9, Mapkap1, Shc1, Rock1, Eif2s2, Adh5, Nab1, Lonp2, Kdm3a, Col3a1, Celf2, Atp1a1, Apof, Cecr2, Pabpc1, Gadd45a, Setd5, Marchf3, Usp49, Chtf8, Chuk, Atrx,
Ggnbp2, Tns1, Chrd, Katnbl1, Xpo1, Acsf3, Zfp91, Ddx3x, Tjp1, Zdhhc20, Clcn3, Cacna1s, Pde7a, Cep170, Itgb3, Patl1, Ablim1, Etf1, Arid2, Lrrc20, Cdk14, Zfp608, Tfam, Ttn, Ctsc,
Abraxas2, Serp1, Dhx9, Elac2, Peak1, Col6a3, Dnajc16, Wtap, Smarca2, Nmt1, Stk38, Hspb8, Preb, Psmd12, Ppp6r1, Bod1l, Kdm5a, Ammecr1, Os9, Atp5f1b, Rhbdd2, Faf2, Ctsl, Crebrf, Tardbp,
Cdk13, Golga4, Arl8b, Snx7, Huwe1, Stard5, Tfpi2, Sec23a, Ddx17, Tacc1, Il1rap, Frs2, Prrc2a, Lpin1, Phf14, Psap, Agxt2, Nktr, Zfp386, Mios, Fetub, Canx, Idh2, C1ra, Kifap3,
Gtpbp4, Dag1, Slc44a1, Ranbp2, Pla2g6, Ppp1r12a, Eif3b, Slc20a1, Ppp2r5c, Cpeb4, Adipor2, Itsn2, Fbxo11, Eaf1, Txndc5, Tmem161b, Errfi1, Zfp568, Sema6a, Lsg1, Rars1, Znrf2, Sltm, Spen, Rbpms2,
Baz1b, Capn7, Ctdspl2, Lnpep, Ecm1, Ubr5, Ensa, Phldb2, Hsd17b4, Xpo5, Prpf40a, Tmem63b, Slc38a6, Ndfip1, Smarcad1, Virma, Atp13a3, Gc, Myh1, Riok3, Cd164, Irf2, Cnot6, Anapc5, Filip1l,
Sbf2, Golt1b, Sap130, Pakap, Dpy19l1, Nedd4, Pbx1, Rev3l, Tat, Tnks2, Rnf11, Rpgrip1l, Cacybp, Cnot1, Nfx1, Chd8, Jag1, Septin9, Sox11, Ddx39a, Ccar1, Magi3, Ptcd3, Matr3, Snrk,
Csde1, Tmem50b, Pdk1, Zfp639, Ces1d, Pcca, Carm1, Pdcl, Supt6, Shkbp1, Pom121, Ccdc88a, Smad3, Dab2ip, Tax1bp1, Zfp445, Slc33a2, Aco2, Actn3, Tmem123, Slc27a2, Rbm39, Usp45, Kmt2a, Rbm18,
Fgfr1op2, Zfp638, Zfyve9, Spag9, Msi2, Arfgef1, Dnaja2, Rtcb, Cnot6l, Ddx6, Klhdc2, Ctbp1, Ubr2, Ube3a, Miga1, Bclaf1, Cox7a2, Sh3pxd2a, Zfhx4, Kdm2a, Itprid2, Bphl, Dlat, Dcp1a, Hectd1,
Zswim4, Prune2, Yap1, Lamc1, Erbb3, Fam135a, Trp53inp2, Usp4, Klf9, Med6, Iars1, Pura, Golgb1, Agps, Dync1i2, Ddx23, Son, Tlk2, Tank, Psmb4, 1110002E22Rik, Glud1, Asgr1, Lcor, Clk2,
Cpne3, Apip, Pcnx1, Mid2, Raph1, Camk2b, Tmf1, Mapre1, Tanc2, Fam91a1, Arhgef3, Rlim, Xrn2, Atp5f1a, Bcl9l, Ostf1, Spty2d1, Herc2, Actn4, Prkaca, Tbx15, Pxdn, Copz1, Dst, Pitx2,
Lman1, Cnn3, Gne, Hoxc11, Acsl3, Snx13, Ube4a, Rnf139, Fndc3a, Uso1, Lrig1, Steap2, Tgds, Ufsp2, Nf1, Hadha, Hmgcs2, Fmo5, Tbc1d5, Nacc2, Cat, Pzp2, Trpm7, Celf1, Zmiz1,
Srcap, Cyp27a1, Msl2, Hycc1, Pum2, Rhobtb3, Cbs, Smc3, Pign, Lpp, Ppfibp1, Zdhhc16, Sf3b2, Copa, Reps2, Itfg1, Chd7, Atxn7, Stk10, Cic, Fubp1, Bmp2k, Map4k4, Cbfb, Pah,
Zdhhc18, Immt, Tmem38b, Setd7, Tm2d1, Acadl, Pcif1, Fgb, Larp4, Ndst1, Zbtb38, Pbx3, Cand1, Eif3a, Shoc2, Mdm4, Apob, Vmp1, Bdp1, Fbxw7, Zfr, Cep350, Dip2c, Nsd3, Gtf2e1,
Septin11, Ermp1, Col5a1, Hspa5, Tnrc18, Hspd1, Mef2c, Banf1, Tbl1xr1, Ktn1
